Metabolic pathways of fibroblasts
Homo sapiens, Harmonizome dataset WikiPathways Pathways 2024

Link: https://www.wikipathways.org/pathways/WP5312.html
Set type: pathway
Association: protein-pathway associations from curated pathways
Measurement: association by literature curation

Genes (32):
- ADAMTS2 (ADAM metallopeptidase with thrombospondin type 1 motif 2)
- ALDH18A1 (aldehyde dehydrogenase 18 family member A1)
- BMP1 (bone morphogenetic protein 1)
- CD36 (CD36 molecule (CD36 blood group))
- FGFR1 (fibroblast growth factor receptor 1)
- FGFR4 (fibroblast growth factor receptor 4)
- GCK (glucokinase)
- GLS (glutaminase)
- GLUD1 (glutamate dehydrogenase 1)
- GPI (glucose-6-phosphate isomerase)
- LDHA (lactate dehydrogenase A)
- LOXL2 (lysyl oxidase like 2)
- LPAR1 (lysophosphatidic acid receptor 1)
- P3H3 (prolyl 3-hydroxylase 3)
- P3H4 (prolyl 3-hydroxylase family member 4 (inactive))
- P4HA1 (prolyl 4-hydroxylase subunit alpha 1)
- P4HA2 (prolyl 4-hydroxylase subunit alpha 2)
- P4HA3 (prolyl 4-hydroxylase subunit alpha 3)
- PGM1 (phosphoglucomutase 1)
- PHGDH (phosphoglycerate dehydrogenase)
- PLCG1 (phospholipase C gamma 1)
- PLOD1 (procollagen-lysine,2-oxoglutarate 5-dioxygenase 1)
- PSAT1 (phosphoserine aminotransferase 1)
- PSPH (phosphoserine phosphatase)
- PYCR1 (pyrroline-5-carboxylate reductase 1)
- RHOA (ras homolog family member A)
- SERPINH1 (serpin family H member 1)
- SLC16A1 (solute carrier family 16 member 1)
- SLC1A5 (solute carrier family 1 member 5)
- SLC2A1 (solute carrier family 2 member 1)
- UGDH (UDP-glucose 6-dehydrogenase)
- UGP2 (UDP-glucose pyrophosphorylase 2)
